# internode region of axon

Organism: Rattus norvegicus
Source: Gene Ontology annotations
Aspect: cellular component
Evidence codes: IBA biological aspect of ancestor; IEA electronic annotation; ISO sequence orthology; ISS sequence or structural similarity

An axon part that is located between the nodes of Ranvier and surrounded by compact myelin sheath.

Genes annotated directly (2):
- Pard3 (par-3 family cell polarity regulator): located in, ISS; ISO
- Ermn (ermin): is active in, IBA | located in, IEA; ISO

Genes annotated directly: located in, ISO (6):
Tubb4a, Tubb5, Tubb6, Tubb3, Mbp, Tubb4b

Identifier: GO:0033269
Synonyms: internode
Parent terms: is a cellular anatomical structure; part of main axon
